# regulation of induction of conjugation upon nitrogen starvation

Organism: Schizosaccharomyces pombe
Source: Gene Ontology annotations
Aspect: biological process
Evidence codes: EXP inferred from experiment

Any process that modulates the frequency of induction of conjugation upon nitrogen starvation, the process in which a cell initiates conjugation with cellular fusion upon nitrogen starvation.

Shown not to apply (2):
- atf21 (Atf-CREB family transcription factor Atf21): involved in, EXP PMID:12161753
- atf31 (DNA-binding transcription factor Atf31): involved in, EXP PMID:12161753

Identifier: GO:0060905
Parent terms: is a regulation of conjugation with cellular fusion; is a regulation of response to nutrient levels; is a regulation of cellular response to stress
Regulates: regulates induction of conjugation upon nitrogen starvation
